leading strand elongation
Mus musculus, Gene Ontology annotations

The process in which an existing DNA strand is extended continuously in a 5' to 3' direction by activities including the addition of nucleotides to the 3' end of the strand, complementary to an existing template, as part of DNA replication. Leading strand elongation proceeds in the same direction as the replication fork.

Identifier: GO:0006272
Parent terms: is a DNA strand elongation involved in DNA replication
Aspect: biological process
Evidence codes: IBA biological aspect of ancestor; ISO sequence orthology; ISS sequence or structural similarity

Genes annotated directly (4):
- Pola1 (polymerase (DNA directed), alpha 1): involved in, ISS; IBA; ISO
- Pcna (proliferating cell nuclear antigen): involved in, IBA
- Pole (polymerase (DNA directed), epsilon): involved in, IBA
- Pole3 (polymerase (DNA directed), epsilon 3 (p17 subunit)): involved in, IBA
